organic acid:sodium symporter activity
Homo sapiens, Harmonizome dataset GO Molecular Function Annotations 2015

Catalysis of the transfer of a solute or solutes from one side of a membrane to the other according to the reaction: organic acid(out) + Na+(out) = organic acid(in) + Na+(in). (Gene Ontology, GO_0005343)

Link: http://amigo.geneontology.org/amigo/term/GO:0005343
Set type: molecular function

Genes (28):
SLC13A3, SLC1A3, SLC6A11, SLC6A1, SLC6A8, SLC23A2, SLC6A13, SLC10A3, SLC6A6, SLC10A2, SLC38A1, SLC13A2, SLC1A2, SLC6A5, SLC10A4, SLC6A9, SLC1A6, SLC1A4, SLC1A1, SLC1A7, SLC10A5, SLC6A15, SLC10A6, SLC6A12, SLC10A1,
SLC13A5, SLC1A5, SLC23A1
